Organism: Homo sapiens
Source: Harmonizome dataset GeneRIF Biological Term Annotations
Set type: biological term
Association: gene-biological term associations from literature-supported statements describing functions of genes
Measurement: association by literature curation

Genes (156):
DPP4 GNAI1 GABBR2 GSTM1 VWF MIP IL18 TP53 SNCA WWC1 STAT4 BCL2 CYP3A5 PSEN1 TNS1 KL CRH FMR1 MMP9 ADH1B CTNNB1 CETP CD47 BIRC3 TNFRSF25
IL21 ADAMTS13 TREM2 VDR MIR93 CYBB BACE1 SIRT1 CFH BRCA2 S100B MICB CDKN1A MIR10A SOD3 KRT10 CRYBB2 TFRC CTSK CCN1 FGF7 SLC18A2 BRCA1 LDLR BUB1B
BCHE SCN5A CRYAB PARP1 CTSS ALDH2 VCAM1 JAK2 ITGAM SGK1 DRD2 APP GHRH MSTN FAS IDO1 HSPA4 DAPK1 DNM2 CR2 TBX21 IL1B BAX ALPL PTGDS
TTR CA3 NFKB1 SOX10 STUB1 MMP14 ADIPOQ IL10 SLC6A3 CFTR PTH PTAFR TOMM20 TPI1 APOE GHRL AR ECE1 COL1A1 MCM7 RBP4 CBS KLK3 MICA CASP6
TPH2 MAPT CCL5 OLR1 ANKK1 ERBB2 NUP107 VEGFA CHI3L1 IL2 THBS1 MMP2 TNF THBD LTBR LBP CRYBA1 KLF4 XIAP B2M CTSV CSF3 CCN2 GCKR DRD3
CHRNA4 NLRP3 GFAP HGF CRP KMT2A CLU IL6 NOS3 PRNP FLT3 TNFSF15 SCARB1 POSTN FTO NANOG AGT IGF1R IGF1 ACE DRD1 SPARC NPPB MUC16 PON1
CYP1A1 TG PTGS2 CASP9 VPS13B NQO1

Gene list: aged
